Organism: Homo sapiens
Source: Enrichr library PFOCR Pathways 2023
Set type: genes read from a pathway figure of a published paper
Resource: https://pfocr.wikipathways.org/

Genes (9):
AKT3, MAPK11, MAPK12, MAPK13, NFATC1, PIK3CA, PIK3CD, PIK3R1, PPP3CA

Gene list: PMC6129280 F5
Study: PMC6129280
